Organism: Homo sapiens
Source: GTRD 20.06
Method: at least one ChIP-seq meta-cluster of the factor in the promoter, -1000 to +100 bp from the transcription start site

Bound genes (841):
HCG27, COPS3, RNU6-206P, ENSG00000258777, SPOUT1, UBE2Z, CTTNBP2NL, FUNDC1, MTND5P8, ENSG00000249116, VTA1, ITGB3BP, NLE1, MIR4716, RNU6-695P, PSD, ART1, QSER1, RNF20, ASH1L, ENSG00000258325, KCNAB3, SULT4A1, ZNF799, CHD4,
LOC124900193, ENSG00000240052, SKIC3, LYSMD3, TRAPPC8, FAM76B, AL352984.1, MORN1, RNU7-24P, SNHG7, AL590648.2, ENSG00000283525, RABGAP1L-DT, GLG1, SLC26A6, EXOSC2, TMEM191A, AL022334.2, ZNF775, EARS2, MX2, RN7SL15P, AC105137.2, TRAPPC1, PPP1R12A,
ENSG00000272772, MTRF1L, TRMT10B, CC2D2B, RAD23A, ARIH1, LINC00581, AC025283.2, UBFD1, DNAH10, STIM1, MOK, LINC01623, DNAH17, SMG1P3, RNU6-166P, MIMS2, RNU6-1340P, RPL26, DCAF15, ERBB2, AP005432.1, TRIM36, RAB30, AL078604.2,
MDM2, LRRD1, LINC03019, RPA2, ERLIN1, TOMM7, GSE1, KCTD7, ISYNA1, ERAL1, RPL36, CDS1, ASRGL1, MIR3665, C1orf21-DT, TOM1L2, MAN1B1, SAMD13, YAP1, ANXA2, ENSG00000280186, ENSG00000231770, LINC02074, DRAM1, ENSG00000254929,
AC135050.5, BACC1, DPPA3P10, PRORP, CCDC85C, OLIG2, DYNC2H1, PRSS12, MOCOS, WDR35, ENSG00000225446, ZNF233, ENSG00000278883, ABHD17A, AC114956.1, ZC3H7A, PAPSS2, FIBP, ENSG00000268744, CBX4, AC009522.1, APEX2, CD160, ZNF224, ZNF573,
SPON1, FBXL5, TP53TG3GP, ELP2, ARCN1, ENSG00000263809, ZNF786, LEPROT, LINC01010, ENSG00000279394, SNRPD2, UBR5, RER1, NT5E, STK32B, SLC38A6, ENSG00000267334, ENSG00000255439, RRN3P1, AC135178.4, CDKN1B, PLK2, ENSG00000265313, ID4, MTMR9LP,
STKLD1, RNU6-1003P, LINC01235, ENSG00000268790, TMT1B, TLCD1, ENSG00000224579, ENSG00000240708, FAM151B-DT, PTPN2, RNF121, CHURC1-FNTB, CDIP1, IQSEC2, MTO1, TTLL6, RPL7AP6, MIR6070, THTPA, LIPH, NPHS1, PDXP, CRYZL1, VWA7, AC004706.1,
ZNF706, CCN5, PPP2R3B, TMPRSS4, DKK2, RNF150, ZBED11, PGAP4, HYAL3, SF3B3, RNU6-74P, ENSG00000279095, NMNAT1, YBEY, RPL10A, RPGRIP1L, POLD3, ANP32A, MPHOSPH9, ENSG00000253244, SAMD4B, WRAP53, FBH1, FABP5P3, GALK2,
KCNN3, TEF, ABCD2, BOLA1, ZFP64, Y_RNA, DUSP4, Metazoa_SRP, MFSD11, EMC1-AS1, AC005307.1, SLC22A4, HAPLN2, MIR3529, AL359258.2, GSTO1, DDX59, BMI1, KBTBD4, TRAJ27, WDR1, ENSG00000251003, CNTROB, ASPH, MAP1B,
RUNX1T1, HSPA8, ELMOD3, MTIF3, TIMM17B, GCATP1, ITPR1, KRIT1, AC010654.1, APLP1, DRC3, ENSG00000279220, HEBP2, RMP24P1, THAP9-AS1, NCAPG, CDK1, DDN, CLEC5A, MKNK1, WDR26, IFT122, PPP1R14D, VTRNA1-3, HNRNPM,
GALNTL5, CNBD2, SLC35F2, ENSG00000251298, ZHX3, ENSG00000224441, PTBP3, AL359711.2, IFT140, XNDC1N, LINC02288, ENSG00000228492, PEA15, FUT8, ABCF3, TAFA2, PLEKHH1, LSR, LNPEP, PLEKHG3, GIT2, ETHE1, PLS1, AL592431.1, NHERF2,
ENSG00000236636, USO1, LINC01607, RPL27, SDC4, SLAIN1, GLT8D2, SEMA7A, ITSN1, LINC01960, ENSG00000241456, AL356414.1, SDHD, RARG, TRPM6, GPR143, ZSWIM6, AVPR2, CYB5R2, SPEN, MAN2C1, UBC, C5orf34, CASP7, RAB4B,
E4F1, UBE2G1, ENSG00000206828, MAN1B1-DT, MPDU1-AS1, ZNF254, PGM3, MIA3, HNRNPF, APP-DT, RPS10P31, ANK3, ENSG00000267779, SMIM7, PNPO, PTCH2, GM2A, AL031963.1, SORBS3, FNTB, ABHD3, TBC1D10A, BCL7C, LINC01641, ENSG00000257582,
MARK2P4, KATNA1, ARL8A, CP, AZGP1, ENSG00000250634, AC138904.3, CYP1B1-AS1, STYK1, HERPUD2, IRF2BP2, ADA, TRIM9, NOL4, RFTN1, KDM1A, SCAND1, KDSR, CFAP410, AQR, UBR4, MYO18A, AL355001.2, MIR4470, NDST4,
CMTR2, EEF1A1P19, DUSP10, LOC100130602, ENSG00000279363, SDAD1P3, UTP4, ENSG00000257680, LRP11, MIR607, ENSG00000230021, SCN3B, KSR1, IMMP2L, RABGAP1L, AC092675.2, PITX2, NORAD, SELENBP1, S100A4, MARCHF8, COL12A1, MYO1A, TNFRSF12A, ZNF420,
RPS20P17, NOL11, SNORA17A, NDUFA5, TBCCD1, MERTK, LINC03099, MAPKBP1, SLFN12, ATP8A2, ENSG00000232999, CPA5, ZNF609, KDM8, RNF187, ENSG00000265883, KANSL1-AS1, PTGES3L, ENSG00000276116, MED21, ZNF705A, NFATC2, ATXN7L3B, UNC45A, ITFG2,
PLCD1, MYCBPAP, TP53, NAPSA, GNG4, WARS2-AS1, TMEM184C, RBM15, GNB2, MICALL1, TLCD3B, ZNF398, PSMC5, EFCAB7, BORCS7, ZNF234, AIG1, SH3GL1, TMEM98, RNA5SP441, GALNT6, RNU4-2, TM4SF19, ENSG00000256155, AP1S3,
BTAF1, AP001062.2, DXO, SPATS2L, ANGPTL6, ENSG00000268266, BRWD1, AHRR, CWC25, PPP2CA, C2CD5, NCAM1-AS2, ADAT1, FYN, NNT, MATK, CYP2E1, NYAP1, SVIL, ENSG00000188002, LIPA, PDXP-DT, ENSG00000279306, FAM222B, ENSG00000270177,
LINC01359, LINC02609, KRABD2, TRIM44, ENSG00000224367, STC1, FEM1C, TMEM165, MIR4537, SH3BP5, ENSG00000275419, ENSG00000255292, TRMT5, TRIM15, DIXDC1, SOD2, GSR, ENSG00000151067, RNU6-908P, APBA1, MTND5P11, ANKIB1, PCDHGA11, FBXL15, COSMOC,
PPP1R1B, EFHC1, ENSG00000206417, SEC31A, FCHO2, DNAJB12, WBP2, RNU6-254P, KANSL1, YIPF6, STOML2, ENSG00000271849, CNN3, ENSG00000268889, USP40, NCAM1, FAU, PPOX, ATP4A, PPP1R12C, ENSG00000282836, ENSG00000276302, ZFP82, CD164, BPNT2P1,
MDN1, ENSG00000281808, EXO5, ANO3, RAI14, AP2A1, MANEAL, CPQ, TGFB1, NID1, NDUFAF6, MTFR1L, METTL16, BORCS6, ZNF230-DT, AP3D1, PGM2, ENSG00000250519, IGHA2, SAPCD2, YWHAB, FTO, TIMM8B, AC009305.1, SIDT1,
RPL3, FMO4, PPP2R5B, PDE4D-AS1, IL6ST, ANO2, TCAM1P, G3BP2, SUPT3H, RETSAT, KLHL26, FLT3, CEP350, TRIDDENT, ENSG00000267321, SMAD6, ZFHX2, RNU6-847P, SMARCD2, RBL2, DDX3X, PLA2G15, ENSG00000234476, PPP2R3C, BCORL1,
CIZ1, CHURC1, HIVEP3, ENSG00000234494, RHOQ, NDUFS3, TTC1, MIR4520-2, ZNF227, PRKCI, AATBC, ASS1P5, MT-TP, PHACTR4, SMO, FRMD7, ANKRD6, ACOX1, SNHG17, DHDDS, SPRYD7, ZNF433-AS1, LOC101929566, HACL2, GDI2,
MIR5188, PCM1, TOB2, AC093523.1, KAT5, CACUL1, BLOC1S5, LOC105376892, AL121890.2, MAN2A1, NCOR2, AC027018.1, RAB4A, RNU5E-6P, ENSG00000252337, ENSG00000233703, ENSG00000250666, C6orf141, ARL16, SRSF6, GMDS, NPNT, DNAI4, CAPN9-AS1, ENSG00000257558,
ARID1A, SYCE1, PRELID3A, CEP120, FNBP1, LRRC8A, MIB1, MRGPRX5P, APP, FNDC3A, TMEM145, TXNL1, QPCTL, RIMS1, MCM3AP, NOL6, WDR36, MRPS23, ENSG00000234426, HSPA12A, AL353708.1, PSMA6, PRKCZ, AC022367.1, ZNF675,
NKAPP1, ARHGEF3, DENND3, CEP85, LOC107985579, ENSG00000263963, BLOC1S5-TXNDC5, CD300LG, ENSG00000255568, VAV3, IGHVII-30-1, AC010761.6, UBE3A, ENTPD1-AS1, ENSG00000271269, ENAH, ENSG00000232896, CCL4, ENSG00000257643, LOC124906892, EEF1AKMT2, DNAJC10, AL121790.1, ALDOA, EVC,
ARMC5, IL17RA, VKORC1, SNORA17B, WHR1, BTBD16, ZNF772, CPLX2, SCARNA11, MPDU1, LINC00869, JADE2, AL359382.1, SYT17, HBZP1, MT-RNR1, ODAD1, ZNF45, AC135457.1, MRPL19, ACOT7, MCC, KLC4, AC137735.1, ENSG00000261423,
MLLT3, PTGES3L-AARSD1, ST6GAL2, BMP7, RND1, UBE2E3, PQBP1, GGNBP2, EIF4EBP1, ENSG00000258790, ZNF862, AL645608.1, ZNF223, FILIP1, KHDRBS1, MORC3, KDM3A, ZGRF1, COL9A1, WNT8A, DISP3, CLINT1, GTPBP3, DLG1, SASH1,
CTNNA2, AC114956.3, ZMYM5, KIF20B, LZIC, LOC124903956, ECE1, DLC1, PDIA5, MAML1, AC104985.2, PURA, MRPL49, DNAJB11, TBX3, KLHL27, DCAF16, ENSG00000248092, AKAP6, TMEM38A, AC011445.2, BAIAP2L1, ENSG00000268163, SYCE2, ZNF230,
GSDMA, OR1X5P, SLC60A2, ENSG00000269514, FES, PRKAR1A, ZNF879, PER2, NDEL1, SNORD43, PCNX2, AC008572.1, CROCCP3, SPTAN1, AL450344.3, ZNF425, EML2, TMEM132E-DT, ENSG00000261332, LUZP1, ACER3, ICAM4, PBX1, ATP6V1D, PAWRP1,
CADM4, MIR1273C, ST3GAL3, WDR7, COL6A1, MTFMT, MTMR1, ZNF155, CDKN3, CAV1, SLC11A2, KAT8, SLC25A19, MTCO3P12, CETN3-AS1, EIF2S1, NPR3, PHF14, MEFV, SRSF2, BBLNP1, ARRB2, RPUSD2, REN, CIT,
ZNF106, MIR627, MT-TF, TAP2, FAF2, ENPP1, ENSG00000250264, MED10, ZNF554, ACACA, RAD54L, SOS1, ERCC6L, SLC39A6, ENSG00000270316, PLK1, ENSG00000214161, ZNF544, ZNF382, FTSJ3, CCNI, MAN1A2, AC103925.1, HRCT1, GLCE,
CEMP1, LEPR, RN7SL521P, ACAT2, POLR1F, HGS, KCNK1, ENSG00000273331, ENSG00000238287, RAB30-DT, SLC25A45, ENSG00000258539, SLC60A2-DT, HNRNPMP2, FREM2, ENSG00000280202, JAK1, ZNF724, DCUN1D5, AGMAT, PGAP3, ZNF491, LINC02352, ISG15, LRRC73,
STX4, NKAIN1, ANO8, AL137856.1, CD8A, C1orf21, ENSG00000259826, CEP57, R3HCC1L, ZSCAN26, ANKRD16, RPS19, CDK13, ATP8B3, ENSG00000273988, FMN2

Factor: ZNF140 (zinc finger protein 140)
